SKMEL28 SKIN
Homo sapiens, Enrichr library Cancer Cell Line Encyclopedia

Set type: genes highly expressed in a cancer cell line relative to other lines
Resource: https://portals.broadinstitute.org/ccle/home

Genes (219):
MLANA, CLDN14, SLC39A12, SOX10, BCL2A1, PDE3B, ANKS1A, SOX6, NUP50, DSTYK, FMN2, CAPS, KCNAB2, MTMR9LP, TYR, TESK2, RPH3A, RLBP1, ATP6V0D2, PRDM7, BAIAP2L2, TIMM50, LOC401022, TBC1D7, ARMC9,
LOC100506994, LAMA1, BIRC7, IL1RAPL1, LINC00518, CHL1-AS2, PCSK2, ZNF280A, HTR2B, SCUBE2, RHOQ, ABCG5, SLC16A6, SCML4, TDRD3, ENPP1, ZNF697, PNLIPRP3, CLDN20, MFSD12, WDFY1, DCT, LOC285000, CYP27A1, APOLD1,
LOC285401, STK32A, PLP1, BEST1, ST8SIA1, UCN2, MC1R, TMEM272, KLHL21, CPN1, BCAS3, STGC3, PI15, HIBCH, ATOX1, SPATS1, SLC2A11, SEMA6A, EDNRB, FAM167B, TUBB4A, MEGF10, BTD, GGA1, PMP2,
RPL23AP32, LOC100506459, SLAMF7, SHC4, FABP7, ANKRD54, OMG, LOC340037, TRIM51, ENTPD1, CAPN3, TRIM63, ZNF689, MIMS1, NPPC, ANKRD28, KIN, ABCD1, MPZ, KCNAB1, ITGB3, SLC7A8, HMG20B, IGSF11, TTYH2,
ADAM23, LINC00589, LOC340357, ANKRD44, LINC00326, PLA1A, ZFYVE16, ENTPD6, CDK5R1, LOC100506115, LOC154092, CLCN7, CADPS, FGFBP2, LOC100129960, LINC00488, NR4A3, ABCB5, PAX3, OCA2, TRPM1, PMEL, MELTF, FLJ41757, DAAM2,
NRP2, GJB1, TYRP1, ROPN1, CHL1, FYCO1, LOC100505592, OR2C3, ADAMTS17, ACP5, UBA3, S100B, SDC3, LRGUK, PKNOX2, BMX, LOC641518, SSH1, GPR143, LOC100506629, LOC100130357, BBS5, BAAT, PIK3R3, MMP17,
S100A1, HCCAT5, TBC1D16, SLCO5A1, CEACAM1, LOC645591, PYGB, LOC148824, PLXNC1, MGAM, NRG3, ANO4, TRPV2, CTSK, ATP6V1E1, LHX8, TULP4, GNAS-AS1, GAPDHS, ADCY2, LOC386597, GYG2, MYL10, INPP5F, LOC100507477,
APOD, MGC16025, PLEKHA4, LOC100507039, SIRPA, SHROOM4, TNFRSF14, WDR81, GMPR, EGFEM1P, SAMM50, MMP8, TBC1D10A, PRSS33, MITF, ATP10B, NMNAT1, LRRK2, ATG4B, RBAK, LOC100131067, TEX41, KCNN2, SLC45A2, MLIP,
SLC27A3, FBXO7, PLPP4, LINC00520, ANKRD30B, TSPAN10, NT5DC3, PLA2G6, CHRNA6, MORC1, DNASE2B, TPPP, CSPG4, H1-9P, C10orf90, SPSB1, A2M, HSPA6, VXN
